Relations of Homo sapiens STAG2 in curated interaction databases, through Pathway Commons

STAG2 interacts with ACTB (BioGRID) [PMID 31010829]; ADAR (BioGRID) [PMID 31010829]; AFG2A (BioGRID) [PMID 31010829]; AKAP8 (BioGRID) [PMID 31010829]; ALDH3A2 (IntAct/BioGRID) [PMID 26186194, 28514442, 33961781]; ANKK1 (BioGRID) [PMID 31010829]; ANKRD11 (BioGRID) [PMID 31010829]; APEX1 (BioGRID) [PMID 34079125]; ATF2 (BIND) [PMID 15546613]; BAZ1A (BioGRID) [PMID 35831314]; BCCIP (BioGRID) [PMID 35831314]; BCLAF1 (BioGRID) [PMID 31010829]; BIRC3 (BioGRID) [PMID 30948266]; BMAL1 (IntAct) [PMID 29867216]; BRD4 (BioGRID) [PMID 32416067]; BTNL9 (BioGRID) [PMID 33961781]; BZW2 (BioGRID) [PMID 26344197]; C3orf18 (BioGRID) [PMID 33961781]; C5AR1 (BioGRID) [PMID 33961781]; CALML5 (BioGRID) [PMID 31010829]; CAPRIN1 (BioGRID) [PMID 31010829]; CBX3 (BioGRID) [PMID 34079125]; CCDC102B (IntAct/BioGRID) [PMID 28514442]; CCDC175 (BioGRID) [PMID 31010829]; CCNF (BioGRID) [PMID 36114006].
STAG2 interacts with CD40 (BioGRID) [PMID 33961781]; CD70 (IntAct/BioGRID) [PMID 28514442, 33961781]; CD83 (IntAct/BioGRID) [PMID 28514442, 33961781]; CDC5L (IntAct/BioGRID) [PMID 20467437]; CDCA5 (IntAct/BioGRID/HPRD) [PMID 17349791, 21987589, 23901111, 26186194, 26496610, 28514442 and 4 more]; CENPA (BioGRID) [PMID 34079125]; CFTR (IntAct) [PMID 36012204]; CHD3 (BioGRID) [PMID 35831314]; CIT (BioGRID) [PMID 31586073]; CITED1 (BioGRID) [PMID 33961781]; CKAP5 (BioGRID) [PMID 31010829]; CLOCK (IntAct) [PMID 29867216]; COIL (BioGRID) [PMID 34079125]; COMTD1 (IntAct/BioGRID) [PMID 26186194, 28514442, 33961781]; COPE (BioGRID) [PMID 26344197]; COPG1 (BioGRID) [PMID 35831314]; CTCF (BIND) [PMID 15669143]; CUL3 (BioGRID) [PMID 35563538]; DBN1 (BioGRID) [PMID 31010829]; DBNL (BioGRID) [PMID 35831314]; DCD (IntAct/BioGRID) [PMID 24981860]; DCPS (BioGRID) [PMID 29478914]; DDB1 (BioGRID) [PMID 31010829]; DDX21 (BioGRID) [PMID 31010829]; DDX47 (BioGRID) [PMID 31010829].
STAG2 interacts with DDX5 (BioGRID) [PMID 31010829]; DNM2 (BioGRID) [PMID 31010829]; DUSP14 (HPRD) [PMID 17112726, 17113138, 17349791]; E2F1 (BIND) [PMID 11799066, 11799067]; E2F2 (BIND) [PMID 11799066]; E2F3 (BIND) [PMID 11799066]; E2F4 (BIND) [PMID 11799066, 11799067, 15525513, 15782160]; E2F7 (BioGRID) [PMID 31010829]; EBLN1 (IntAct/BioGRID) [PMID 30021884]; EEF1A1 (BioGRID) [PMID 31010829]; EFNA4 (BioGRID) [PMID 33961781]; EFNB1 (BioGRID) [PMID 33961781]; EFTUD2 (BioGRID) [PMID 28515276, 31010829]; EIF3B (BioGRID) [PMID 31010829]; EPHA1 (BioGRID) [PMID 33961781]; ERCC4 (IntAct/BioGRID) [PMID 24981860]; ESR1 (IntAct/BioGRID) [PMID 31527615]; ESR2 (BioGRID) [PMID 29509190]; EXOSC2 (BioGRID) [PMID 26344197]; EXOSC9 (BioGRID) [PMID 26344197]; FAM234A (BioGRID) [PMID 33961781]; FANCD2 (BioGRID) [PMID 31180492]; FASN (BioGRID) [PMID 31010829]; FLNA (BioGRID) [PMID 31010829]; FNTA (IntAct/BioGRID) [PMID 24981860].
STAG2 interacts with FOXB1 (IntAct/BioGRID) [PMID 25609649]; FOXK1 (IntAct) [PMID 29867216]; FTL (BioGRID) [PMID 33961781]; G3BP1 (IntAct/BioGRID) [PMID 34901782, 35831314]; GCN1 (BioGRID) [PMID 31010829]; GPR17 (BioGRID) [PMID 33961781]; GPR183 (IntAct/BioGRID) [PMID 26186194, 28514442, 33961781]; GTF2I (BioGRID) [PMID 31010829]; GTF3C1 (BioGRID) [PMID 31010829]; GTF3C3 (BioGRID) [PMID 31010829]; GYPA (BioGRID) [PMID 33961781]; GYPB (IntAct/BioGRID) [PMID 28514442, 33961781]; H1-5 (IntAct/BioGRID) [PMID 30021884]; H2BC10 (BioGRID) [PMID 34079125]; H2BC3 (BioGRID) [PMID 27248496]; H2BC4 (BioGRID) [PMID 34079125]; H2BC6 (BioGRID) [PMID 34079125]; H2BC7 (BioGRID) [PMID 34079125]; H2BC8 (BioGRID) [PMID 34079125]; H3-3A (BIND/BioGRID) [PMID 15669143, 36089195]; H3-3B (BIND/BioGRID) [PMID 15669143, 36089195]; H3C1 (IntAct/BioGRID) [PMID 29568061, 36089195]; H3C10 (IntAct/BioGRID) [PMID 29568061, 36089195]; H3C11 (IntAct/BioGRID) [PMID 29568061, 36089195]; H3C12 (IntAct/BioGRID) [PMID 29568061, 36089195].
STAG2 interacts with H3C2 (IntAct/BioGRID) [PMID 29568061, 36089195]; H3C3 (IntAct/BioGRID) [PMID 29568061, 36089195]; H3C4 (IntAct/BioGRID) [PMID 29568061, 36089195]; H3C6 (IntAct/BioGRID) [PMID 29568061, 36089195]; H3C7 (IntAct/BioGRID) [PMID 29568061, 36089195]; H3C8 (IntAct/BioGRID) [PMID 29568061, 36089195]; H4C1 (BioGRID) [PMID 27248496, 30804502]; H4C11 (BioGRID) [PMID 27248496, 30804502]; H4C12 (BioGRID) [PMID 27248496, 30804502]; H4C13 (BioGRID) [PMID 27248496, 30804502]; H4C14 (BioGRID) [PMID 27248496, 30804502]; H4C15 (BioGRID) [PMID 27248496, 30804502]; H4C16 (BioGRID) [PMID 27248496, 30804502]; H4C2 (BioGRID) [PMID 27248496, 30804502]; H4C3 (BioGRID) [PMID 27248496, 30804502]; H4C4 (BioGRID) [PMID 27248496, 30804502]; H4C5 (BioGRID) [PMID 27248496, 30804502]; H4C6 (BioGRID) [PMID 27248496, 30804502]; H4C8 (BioGRID) [PMID 27248496, 30804502]; H4C9 (BioGRID) [PMID 27248496, 30804502]; HAND2 (BioGRID) [PMID 31010829]; HBB (BioGRID) [PMID 31010829]; HDAC1 (BioGRID) [PMID 35831314]; HDAC2 (BioGRID) [PMID 35831314]; HDAC8 (IntAct/BioGRID) [PMID 23752268].
STAG2 interacts with HIGD1A (IntAct/BioGRID) [PMID 24981860]; HIP1R (BioGRID) [PMID 31010829]; HLA-DRB5 (BioGRID) [PMID 33961781]; HNRNPH1 (BioGRID) [PMID 31010829]; HNRNPL (BioGRID) [PMID 28611215]; HNRNPU (BioGRID) [PMID 31010829]; HSPA8 (BioGRID) [PMID 31010829]; INTS3 (BioGRID) [PMID 31010829]; IQGAP1 (BioGRID) [PMID 31010829]; ITGB1BP2 (IntAct/BioGRID) [PMID 23414517]; JUN (BIND) [PMID 15546613]; KDM2A (BioGRID) [PMID 26344197]; KIAA2012 (BioGRID) [PMID 31010829]; KIF23 (BioGRID) [PMID 31010829]; KIR2DL4 (BioGRID) [PMID 33961781]; KLHL20 (BioGRID) [PMID 33961781]; KPNA1 (BioGRID) [PMID 33961781]; LGALS7 (BioGRID) [PMID 31010829]; LGALS7B (BioGRID) [PMID 31010829]; LMBR1L (BioGRID) [PMID 31073040]; LRRK2 (IntAct) [PMID 31046837]; LYZ (BioGRID) [PMID 31010829]; MAD2L2 (BioGRID) [PMID 30154076]; MAP7 (BioGRID) [PMID 31010829]; MARF1 (BioGRID) [PMID 31010829].
STAG2 interacts with MATR3 (BioGRID) [PMID 31010829]; MAU2 (BioGRID) [PMID 31010829]; MBD2 (BioGRID) [PMID 35831314]; MBD3 (BioGRID) [PMID 35831314]; MDN1 (BioGRID) [PMID 31010829]; MECOM (BioGRID) [PMID 23858473]; MGA (BioGRID) [PMID 31010829]; MKI67 (BioGRID) [PMID 31010829]; MLNR (BioGRID) [PMID 33961781]; MTA1 (BioGRID) [PMID 35831314]; MTA2 (BioGRID) [PMID 35831314]; MYC (IntAct) [PMID 17353931]; NCL (BioGRID) [PMID 31010829]; NIPBL (BioGRID) [PMID 31010829, 35271311]; NPTN (BioGRID) [PMID 33961781]; NR3C1 (BioGRID) [PMID 31182584]; NSMCE2 (BioGRID) [PMID 22751501]; NTRK1 (BioGRID) [PMID 25921289]; NUMA1 (HPRD) [PMID 11590136]; NUP153 (IntAct) [PMID 29867216]; OBSL1 (BioGRID) [PMID 24711643]; OCIAD1 (BioGRID) [PMID 33961781]; OPRM1 (IntAct/BioGRID) [PMID 28514442, 33961781]; OSBPL8 (BioGRID) [PMID 31010829]; PARP1 (BioGRID) [PMID 34079125].
STAG2 interacts with PCNA (IntAct) [PMID 26030842]; PDCD11 (BioGRID) [PMID 31010829]; PDS5A (IntAct/BioGRID/HPRD) [PMID 11076961, 11590136, 15855230, 17112726, 17113138, 17349791 and 5 more]; PDS5B (IntAct/BioGRID/HPRD) [PMID 15855230, 17112726, 17113138, 17349791, 29867216, 31010829 and 1 more]; PHF2 (BioGRID) [PMID 31010829]; PIP5K1A (IntAct/BioGRID) [PMID 26186194, 28514442]; PIP5K1P1 (BioGRID) [PMID 33961781]; PIPSL (BioGRID) [PMID 33961781]; PLEKHA4 (BioGRID) [PMID 31091453]; PLK1 (BioGRID) [PMID 15737063]; PNKD (IntAct/BioGRID) [PMID 26186194, 28514442]; POLR1G (BioGRID) [PMID 34079125]; POLR2A (BIND) [PMID 15899964]; PRKDC (BioGRID) [PMID 31010829]; PRKN (BioGRID) [PMID 35509820]; PRPF31 (BioGRID) [PMID 31010829]; PRPF6 (BioGRID) [PMID 31010829]; PRR12 (BioGRID) [PMID 31010829]; PSD3 (BioGRID) [PMID 31010829]; PSMD1 (BioGRID) [PMID 31010829]; PSMD2 (BioGRID) [PMID 31010829]; PTEN (BioGRID) [PMID 31685992]; PWP2 (BioGRID) [PMID 31010829]; RAD21 (IntAct/DIP/BioGRID/HPRD) [PMID 10931856, 11590136, 15737063, 17112726, 17113138, 17349791 and 20 more]; RBBP4 (BioGRID) [PMID 35831314].
STAG2 interacts with RBBP7 (BioGRID) [PMID 35831314]; RBL1 (BIND) [PMID 11799066]; RBL2 (BIND) [PMID 11799066, 15525513]; RBM10 (BioGRID) [PMID 31010829]; RBM14 (BioGRID) [PMID 22939629]; RBM15 (BioGRID) [PMID 31010829]; RBM39 (BioGRID) [PMID 31010829]; RCHY1 (BioGRID) [PMID 34091597]; REC8 (BioGRID) [PMID 33961781]; RGS3 (BioGRID) [PMID 31010829]; RIF1 (BioGRID) [PMID 31010829]; RIGI (BioGRID) [PMID 32513696]; RORA (BioGRID) [PMID 31010829]; RPL11 (BioGRID) [PMID 31010829]; RXFP1 (BioGRID) [PMID 31010829]; SEMA4C (BioGRID) [PMID 33961781]; SF3B1 (BioGRID) [PMID 31010829]; SF3B2 (BioGRID) [PMID 35831314]; SF3B3 (BioGRID) [PMID 31010829]; SFPQ (BioGRID) [PMID 22939629]; SGO1 (IntAct/DIP) [PMID 23242214, 25173175, 29263825]; SIGLECL1 (IntAct/BioGRID) [PMID 28514442, 33961781]; SIRT7 (BioGRID) [PMID 22586326]; SKA3 (BioGRID) [PMID 33106477]; SMARCA5 (BioGRID) [PMID 31010829, 35831314].
STAG2 interacts with SMC1A (IntAct/DIP/BioGRID/HPRD) [PMID 10931856, 11590136, 17112726, 17113138, 17349791, 19629043 and 9 more]; SMC1B (BioGRID) [PMID 26344197]; SMC3 (IntAct/DIP/BioGRID/HPRD) [PMID 10931856, 11590136, 15737063, 15855230, 17113138, 17349791 and 14 more]; SNCA (BioGRID) [PMID 36634849]; SNRNP200 (BioGRID) [PMID 31010829]; SNU13 (BioGRID) [PMID 22939629]; SOX2 (BioGRID) [PMID 28794006]; SPDL1 (BioGRID) [PMID 30258100]; SPRR1B (IntAct/BioGRID) [PMID 24981860]; SRRM1 (BioGRID) [PMID 16159877]; SRRM2 (BioGRID) [PMID 22939629]; SSU72 (IntAct/BioGRID) [PMID 20818333]; STAG1 (IntAct/BioGRID/HPRD) [PMID 11076961, 11590136, 17113138, 17349791, 17962804, 24981860 and 5 more]; STAU1 (BioGRID) [PMID 30948266]; STIP1 (BioGRID) [PMID 33239621]; SUMO2 (BioGRID) [PMID 32786267]; TAF1 (BIND) [PMID 15899964]; THRAP3 (BioGRID) [PMID 31010829]; TRAF3 (IntAct) [PMID 34591642]; TRIM67 (BioGRID) [PMID 36215168]; TRIP12 (BioGRID) [PMID 31010829]; TRRAP (BioGRID) [PMID 31010829]; TUBA1B (IntAct/BioGRID) [PMID 24981860, 31010829]; TUBA1C (BioGRID) [PMID 31010829]; UBC (BioGRID) [PMID 31010829].
STAG2 interacts with UNC93B1 (IntAct/BioGRID) [PMID 30833792]; USO1 (BioGRID) [PMID 31010829]; USP13 (BioGRID) [PMID 31010829, 33334891]; USP37 (BioGRID) [PMID 26299517]; VCP (BioGRID) [PMID 23383273]; VIRMA (BioGRID) [PMID 29507755]; VSIG2 (IntAct/BioGRID) [PMID 26186194, 28514442, 33961781]; WAPL (IntAct/DIP/BioGRID) [PMID 17112726, 17113138, 20360068, 25173175, 26496610, 29263825 and 3 more]; WFDC5 (BioGRID) [PMID 17112726]; XPO1 (BioGRID) [PMID 31010829]; YAP1 (IntAct) [PMID 29867216]; ZMYM2 (IntAct) [PMID 29867216]; ZNF174 (BioGRID) [PMID 31010829]; ZNF281 (IntAct) [PMID 29867216]; ZNF330 (BioGRID) [PMID 34079125]; ZRANB1 (BioGRID) [PMID 35944360].
STAG2 is in a complex with BAZ1A (CORUM) [PMID 12198550]; CHD3 (CORUM) [PMID 12198550]; HDAC1 (CORUM) [PMID 12198550]; HDAC2 (CORUM) [PMID 12198550]; MBD2 (CORUM) [PMID 12198550]; MBD3 (CORUM) [PMID 12198550]; MTA1 (CORUM) [PMID 12198550]; MTA2 (CORUM) [PMID 12198550]; RAD21 (IntAct/CORUM) [PMID 10931856, 11076961, 11250156, 12198550, 14681455, 30479058 and 1 more]; RBBP4 (CORUM) [PMID 12198550]; RBBP7 (CORUM) [PMID 12198550]; SMARCA5 (CORUM) [PMID 12198550]; SMC1A (IntAct/CORUM) [PMID 10931856, 11076961, 11250156, 12198550, 14681455, 30479058 and 1 more]; SMC3 (IntAct/CORUM) [PMID 10931856, 11076961, 11250156, 12198550, 14681455, 30479058 and 1 more]; STAG1 (CORUM) [PMID 12198550].